JM1
Homo sapiens, Harmonizome dataset COSMIC Cell Line Gene Mutation Profiles

disease: leukemia; lymphoma (Cell Line Ontology, CLO_0007030)

Set type: cell line
Association: gene-cell line associations by mutation of gene in cell line
Measurement: gene mutation by data aggregation

Genes (260):
ABCC10, ABCF1, ACADM, ACSL5, ACSM2A, ACVR2B, ADAM29, ADAMTS19, ADAMTSL2, ADGRG4, AIMP2, AKAP9, ALAS1, ALDH7A1, ANKH, ANKRD10, AP5M1, ARFGEF1, ARHGAP17, ATF7IP, ATXN2L, B3GALNT2, B4GALT6, BCL2, BRD2,
BRS3, BRWD3, BTN3A1, CAPS2, CAVIN4, CCDC102A, CCDC144A, CCDC160, CDHR5, CELA2A, CFAP100, CHD5, CLDN20, CNTNAP3, COL11A2, COL12A1, COL15A1, COMMD7, CSPG4, CTBP2, CTNND1, DDR2, DDX60, DEK, DHX8,
DICER1, DLGAP2, DNAAF11, DNAH1, DNAH11, DNAJA3, DPP4, DROSHA, DSC2, DST, DUSP10, EBF3, EDEM2, EIF2A, EME2, ENPEP, ERICH6B, FAM53B, FIBCD1, FILIP1, FRMD8, FUS, GCNT2, GNL3L, GRIN3A,
GRINA, GTPBP10, GTPBP8, H2BC18, H2BC4, H4C9, HEATR5A, HNMT, HOMER2, HOXD4, HTT, HUWE1, IGSF1, ITIH2, IVD, IZUMO2, KAT2A, KIAA1671, KIF17, KIF1C, KIF2C, KIR2DL4, KMT2D, LAD1, LARS1,
LGSN, LRSAM1, LYST, MAGEB16, MAGED1, MAP3K3, MATK, MCF2L2, MCM3AP, MCOLN1, MEGF8, MKI67, MKRN3, MPHOSPH8, MPRIP, MRPS24, MTR, MUC4, MYBBP1A, MYC, MYH7, MYO10, MYOT, NACA, NBAS,
NECTIN3, NEFL, NETO1, NOSTRIN, NOTCH3, NT5DC1, NTNG2, NUAK1, OBSCN, OR10G3, OR10J5, OR2AE1, OR51I1, OSGIN1, OXTR, PAQR3, PARP12, PCDH15, PCDHGB1, PCLO, PHIP, PHLPP1, PIK3R4, PILRB, PITPNM3,
PKD1, PLA2G3, PLA2R1, PLCB4, PLCXD2, PLEKHG2, PLG, PLK4, POGK, POMT1, PON1, PON3, POPDC2, PPFIBP1, PPL, PPP1R3A, PPP2R1A, PPP2R5C, PPP6R2, PPRC1, PRB4, PREX2, PRKDC, PRPF6, PRRC1,
PRRX1, PSG4, PTK7, PTPRB, PUS3, R3HCC1L, RABGGTB, RAD54L2, RANBP2, RAP1GAP2, RBM22, RERE, RGL1, RHBDF2, RPP21, RRAS2, RRP7A, SASS6, SCN2A, SERPINA9, SLC12A2, SLC12A6, SLC20A2, SLC22A10, SLC24A4,
SLC25A44, SLC2A14, SLC44A3, SLC5A1, SLC7A8, SMOC1, SMYD2, SNX16, SORCS3, SPAG17, SPAG5, SPG11, SPHKAP, SPINK5, STN1, SYVN1, TCEANC, TCF3, TCHH, TEP1, TLR1, TMEM232, TMEM87A, TMOD4, TPSD1,
TRIM4, TRPS1, TRRAP, TUBG2, UBA7, UGT3A1, UNC79, USP7, USPL1, UVSSA, VPS18, VPS50, VPS53, WDR81, WFS1, WLS, WNT3A, WNT9A, XDH, XPR1, XRN2, ZC3H4, ZFPM2, ZMYND10, ZNF106,
ZNF175, ZNF181, ZNF385A, ZNF419, ZNF483, ZNF665, ZNF730, ZNF737, ZNF765, ZRANB3
